Organism: Mus musculus
Source: Alliance of Genome Resources curated wild-type expression
Aspect: anatomical structure

Genes expressed here (19):
- Sparc (secreted acidic cysteine rich glycoprotein): (TS27, RNA in situ) PMID:2440898
- Fam20c (FAM20C, golgi associated secretory pathway kinase): (TS27, immunohistochemistry) PMID:20644212; (TS27, RNA in situ) PMID:20644212
- Col12a1 (collagen, type XII, alpha 1): (TS28, immunohistochemistry) PMID:28824450; (TS27, immunohistochemistry) PMID:28824450; 1 more
- Amelx (amelogenin, X-linked): (TS26, immunohistochemistry) PMID:8062146; (TS26, immunohistochemistry) PMID:9199671
- Phospho1 (phosphatase, orphan 1): (TS28, immunohistochemistry) PMID:23694930
- Hspa5 (heat shock protein family A (Hsp70) member 5): (TS27, immunohistochemistry) PMID:22527697
- Dcn (decorin): (TS28, immunohistochemistry) PMID:28824450; (TS28, immunohistochemistry) PMID:22355375; 4 more
- Vcan (versican): (TS28, immunohistochemistry) PMID:31034318
- Omd (osteomodulin): (TS27, immunohistochemistry) PMID:22355375; (TS28, immunohistochemistry) PMID:22355375; 1 more
- Cpne7 (copine VII): (TS28, immunohistochemistry) PMID:30863901
- Col14a1 (collagen, type XIV, alpha 1): (TS26, immunohistochemistry) PMID:28824450; (TS27, immunohistochemistry) PMID:28824450; 1 more
- Dspp (dentin sialophosphoprotein): (TS28, immunohistochemistry) PMID:28892649
- Spp1 (secreted phosphoprotein 1): (TS28, immunohistochemistry) PMID:28892649
- Bgn (biglycan): (TS27, immunohistochemistry) PMID:28824450; (TS27, immunohistochemistry) PMID:22355375; 3 more
- Hspg2 (perlecan (heparan sulfate proteoglycan 2)): (TS28, immunohistochemistry) PMID:15928325
- Dusp10 (dual specificity phosphatase 10): (TS27, immunohistochemistry) PMID:29445242
- Tgm1 (transglutaminase 1, K polypeptide): (TS26, immunohistochemistry) PMID:23896968
- Mdk (midkine): (TS27, immunohistochemistry) PMID:7698992
- Fmod (fibromodulin): (TS28, immunohistochemistry) PMID:28824450; (TS28, immunohistochemistry) PMID:22355375; 3 more

Structure: predentin
Identifier: EMAPA:36439
Parent terms: is a tooth substance
